# intellectual developmental disorder with ocular anomalies and distinctive facial features

Organism: Rattus norvegicus
Source: Rat Genome Database disease ontology annotations
Evidence codes: ISO sequence orthology

A syndromic intellectual disability that is characterized by global developmental delay, mildly impaired intellectual development, ophthalmologic anomalies, microcephaly or relative microcephaly, hearing loss, and characteristic facial features, and that has material basis in heterozygous mutation in the MTSS2 gene on chromosome 16q22.

Genes annotated directly (1):
- Mtss2 (MTSS I-BAR domain containing 2): ISO from OMIM; ISO from ClinVar PMID:25741868

Identifier: DOID:0081301
Synonyms: IDDOF; MTSS2-related neurodevelopmental disorder
Parent terms: is a autosomal dominant disease; is a syndromic intellectual disability; is a Facies; is a Eye Abnormalities
